MFM-223 cell
Homo sapiens, Enrichr library Tissue Protein Expression from ProteomicsDB

Set type: proteins with high abundance in a cell line or tissue by mass spectrometry
Resource: https://www.proteomicsdb.org/

Genes (301):
ZNF670, PIGL, TRBC2, TSSK4, ID2, ZMYM5, GAB4, ZNF74, PLA2G6, SLC6A13, DNAJC9-AS1, GKAP1, ANGPT4, ANKRD34A, REXO6P, SLC26A3, INSM1, ZNF709, PER1, RHOU, LMO1, TBL1X, PDE8A, IRX2, GRINA,
MKX, RASD2, PRSS48, SRGAP2C, PHACTR3, IFT38, LRRC26, RANBP17, PPARD, EID2B, YY1AP1, PDZD7, IMMP1L, MTLN, ZNF69, PRSS22, AFF2, TDRD1, OR8K3, PER2, GREB1L, UBE2U, TAAR9, ZNF273, NPR2,
ZCCHC12, CHADL, KCTD19, PADI6, SOX13, KANSL1L, IFT80, PRDM15, TFAP2A, BTN2A2, LMX1B, TAAR2, NDST3, ZNF440, TMEM129, PIF1, ZNF227, CBX7, MSGN1, ZNF324B, TMEM185B, DENND1B, SCN3A, MAGEB6, IL9,
MYOZ1, SPDEF, OR10G2, AK7, ZNF578, MARCHF1, EFNA4, PGAM4, OR6J1, GABRP, CCDC26, UBE3D, ZNRF1, AIM2, TLR7, CFAP90, HAPLN2, GNG13, ZNF620, ZNF567, PRR15, NOX5, OSCP1, DTWD2, PIGZ,
BEST3, ZNF250, UBOX5, TMEM202, TIGD5, SYT5, SLC29A4, PRSS21, HOXD4, KCNJ12, ANXA2P2, PLB1, LRRC42, ADCY2, TRBV12-3, DRC11L, SPATA1, MECOM, TRIM37, UGT2B10, DNAAF19, CCDC3, TYW2, NET1, FOXO6,
TRIM31, SLC9D1, IGSF9B, ABHD16B, DDX11, FAM53A, DMC1, ZNF460, UHMK1, TGFB3, ZNF133, IL17RC, ADGRG2, RGS22, PCDHGB3, HSP90AA5P, SLC10A7, PRM2, GPRC6A, RAD51B, KIR3DL2, OLIG2, ERCC6L2-AS1, SWI5, MANEAL,
ARTN, IL9R, RIT2, ZNF600, LYG2, RLN3, HSFY1, ZNF302, SYCP2L, MAGEB17, SLC25A36, PEX7, TRBC1, ABCG1, SOCS7, ANXA2R, PRAMEF20, PEX2, CDK19, ERVK-5, MBNL3, PUSL1, PCDHGA5, F2RL2, FAM168B,
NKX2-3, TMEM45A, ZSCAN22, MAGEF1, YPEL1, FLRT1, ADGRF3, SCN2B, HDAC11, SH2D1B, SHOX2, MED12L, ZDHHC24, SNX10, LONRF1, SDIM1, PRSS38, SP140L, CACNB3, TNFRSF25, FOXA1, ADAM2, RPH3AL, ROBO2, BICDL1,
TFAP2C, APBA3, SLC66A1LP, ZNF818P, TNKS2, GPR63, LINC03040, UGT3A1, OR52E4, AP5M1, CNIH3, SPANXN4, TSKU, TBC1D30, DGCR6L, DNAAF3, ZNF619, CASR, TMEM95, ACTL7B, IL18RAP, HOXD12, ZNF500, SNX20, RCAN2,
HCN1, POMT1, HARBI1, TFDP3, KLHDC10, CIMAP1D, ETV7, JRKL, RAB15, ZNF345, OPRD1, LINC00472, NAV3, ZBTB45, RAB6C, ZNF14, PRAMEF1, ZNF552, FER1L6-AS1, ZDHHC23, TSPYL2, C1orf216, NEK10, ZNF627, KLHL32,
HS3ST5, ARK2C, ATXN3L, SYNDIG1, AOC2, DPY19L4, TTC24, NIPAL4, PABPC1L, RPUSD4, ATOH7, VPREB1, RGMB, PROX2, KRTDAP, ATP7B, TMEM134, PCMTD2, FBXL14, AR, BIK, RBM38, DNAJC18, SNPH, TMEM39A,
RNF223, TIMM23B, CYP11B1, MLXIP, PDE4A, GATA3, SHISA3, DDI2, C8orf76, DDIT3, HSF4, KCNF1, POU1F1, XPA, PRLH, SETBP1, NOTUM, LYL1, ADAT3, PLPP7, ARMC3, CTAG2, PTPRQ, MS4A14, RIMBP2,
TMEM51-AS2
